microRNA set: regulation of cAMP-mediated signaling (GO:0043949)
Species: Mus musculus
Database: miEAA, GO Annotations indirect mature

microRNAs (9):
mmu-miR-1894-5p, mmu-miR-199a-5p, mmu-miR-19b-3p, mmu-miR-204-5p, mmu-miR-211-5p, mmu-miR-343, mmu-miR-3473c, mmu-miR-541-5p, mmu-miR-9-5p
